Organism: Rattus norvegicus
Source: Alliance of Genome Resources disease annotations
Evidence codes: IEA electronic annotation

Associated genes (1):
- Lingo1 (leucine rich repeat and Ig domain containing 1): implicated via orthology, IEA based on LINGO1 (Hsa)

Disease: autosomal recessive intellectual developmental disorder 64
An autosomal recessive intellectual developmental disorder that has material basis in homozygous mutation in the LINGO1 gene on chromosome 15q24.
Identifier: DOID:0081225
Synonyms: INTELLECTUAL DISABILITY, AUTOSOMAL RECESSIVE 64; LINGO1-RELATED CONDITION; Mental Retardation, Autosomal Recessive 64; MRT64
Parent terms: is a autosomal recessive intellectual developmental disorder
